GO term: negative regulation of cardiac muscle cell differentiation
Species: Canis lupus familiaris
Database: Gene Ontology annotations
Description: Any process that stops, prevents or reduces the frequency, rate or extent of cardiac muscle cell differentiation.
Identifier: GO:2000726
Synonyms: negative regulation of cardiomyocyte differentiation
Parent terms: is a negative regulation of striated muscle cell differentiation; is a negative regulation of cardiocyte differentiation; is a regulation of cardiac muscle cell differentiation
Regulates: negatively regulates cardiac muscle cell differentiation
Child terms with annotated genes: negative regulation of cardiac myofibril assembly (1)
Aspect: biological process
Evidence codes: IEA electronic annotation

Genes annotated directly (2):
- DKK1 (dickkopf WNT signaling pathway inhibitor 1): involved in, IEA
- FRS2 (fibroblast growth factor receptor substrate 2): involved in, IEA

Further genes annotated to more specific terms (1):
SMAD4
